Organism: Candida albicans SC5314
Source: Gene Ontology annotations
Aspect: biological process
Evidence codes: IBA biological aspect of ancestor; IEA electronic annotation

Genes annotated directly (1):
- TOR1 (phosphatidylinositol kinase-related protein kinase): acts upstream of or within, IEA | involved in, IBA

GO term: negative regulation of macroautophagy
Any process that stops, prevents, or reduces the frequency, rate or extent of macroautophagy.
Identifier: GO:0016242
Synonyms: down regulation of macroautophagy; down-regulation of macroautophagy; downregulation of macroautophagy; negative regulation of starvation-induced autophagy
Parent terms: is a negative regulation of autophagy; is a regulation of macroautophagy
Regulates: negatively regulates macroautophagy
